Curated Gene Ontology annotations of one organism
Evidence codes: EXP inferred from experiment; IPI physical interaction; ISS sequence or structural similarity

protein binding (molecular function, GO:0005515)
- NSS (Non-structural protein NS-S): enables, IPI with UniProtKB:O95786 (occurs in cytoplasmic vesicle) PMID:24478431; enables, IPI with UniProtKB:Q14258 (occurs in cytoplasmic vesicle) PMID:24478431

host cell Golgi apparatus (cellular component, GO:0044177)
- NP (Nucleoprotein): located in, ISS

host cell Golgi membrane (cellular component, GO:0044178)
- GP (Envelopment polyprotein): located in, EXP PMID:29467349; located in, EXP PMID:27855227

host cell cytoplasm (cellular component, GO:0030430)
- NSS: located in, EXP PMID:24478431
- NP: located in, ISS

host cell cytoplasmic vesicle (cellular component, GO:0044161)
- NSS: located in, EXP PMID:28680969; located in, EXP PMID:30598516; located in, EXP PMID:24335286

host cell endoplasmic reticulum membrane (cellular component, GO:0044167)
- GP: located in, EXP PMID:27855227; located in, EXP PMID:29467349

host cell endoplasmic reticulum-Golgi intermediate compartment (cellular component, GO:0044172)
- NP: located in, ISS

host cell nucleus (cellular component, GO:0042025)
- NP: located in, ISS

virion membrane (cellular component, GO:0055036)
- GP: located in, ISS

Organism: SFTS virus HB29
